Gene set: Intracranial Astrocytoma
Species: Homo sapiens
Database: Harmonizome dataset DisGeNET Gene-Disease Associations
Link: https://www.disgenet.org/browser/0/1/0/C0750936
Set type: disease
Association: gene-disease associations curated from genetic association studies
Measurement: genetic association by data aggregation from genome-wide association and other genetic association studies

Genes (26):
MET, NOTCH2, NDRG1, NTRK2, HIF1A, FGFR1, AR, BRAF, NCOA3, LATS2, ESR2, HEY2, MMP9, NOTCH1, TP53, ACVR1, ESR1, HEY1, DLL3, PTPN11, LATS1, MMP3, KRAS, NF1, KIAA1549,
HGF
